Organism: Nakaseomyces glabratus CBS 138
Source: Gene Ontology annotations
Aspect: biological process
Evidence codes: IEA electronic annotation

Genes annotated directly (2):
- CAGL0M13233g: acts upstream of or within, IEA
- CAGL0E01617g: acts upstream of or within, IEA

GO term: magnesium ion transmembrane transport
The directed movement of magnesium ion across a membrane.
Identifier: GO:1903830
Parent terms: is a magnesium ion transport; is a monoatomic cation transmembrane transport
